GO term: DNA alkylation repair
Species: Schizosaccharomyces pombe
Database: Gene Ontology annotations
Description: The repair of alkylation damage in DNA, e.g. the removal of a non-physiological alkyl group from a nucleobase. This is usually mediated by DNA alkyltransferases.
Identifier: GO:0006307
Parent terms: is a DNA repair
Aspect: biological process
Evidence codes: EXP inferred from experiment; IBA biological aspect of ancestor; IDA direct assay; IGI genetic interaction

Genes annotated directly (1):
- mag1 (DNA-3-methyladenine glycosylase Mag1): involved in, IDA PMID:15722486; IDA PMID:21960007; IBA

Shown not to apply (2):
- abh1 (alpha-ketoglutarate-dependent dioxygenase): involved in, IGI with mag1 PMID:22365419
- mag2 (DNA-3-methyladenine glycosylase Mag2): involved in, EXP PMID:23245849
